GO term: shelterin complex
Species: Schizosaccharomyces pombe
Database: Gene Ontology annotations
Description: A nuclear telomere cap complex that is formed by the association of telomeric ssDNA- and dsDNA-binding proteins with telomeric DNA, and is involved in telomere protection and recruitment of telomerase. The complex is known to contain TERF1, TERF2, POT1, RAP1, TINF2 and ACD in mammalian cells, and Pot1, Tpz1, Rap1, Rif1, Rif2 and Taz1 in Saccharomyces. Taz1 and Rap1 (or their mammalian equivalents) form a dsDNA-binding subcomplex, Pot1 and Tpz1 form an ssDNA-binding subcomplex, and the two subcomplexes are bridged by Poz1, which acts as an effector molecule along with Ccq1.
Identifier: GO:0070187
Synonyms: Pot1 complex; Pot1-Tpz1 complex; telosome
Parent terms: is a nuclear telomere cap complex
Aspect: cellular component
Evidence codes: IBA biological aspect of ancestor; IC inferred by curator; IDA direct assay; IEA electronic annotation; IPI physical interaction; NAS non-traceable author statement

Genes annotated directly (6):
- taz1 (telomere length regulator): part of, NAS PMID:18535244; IDA PMID:24244195
- tpz1 (telomere-protecting protein): part of, IDA PMID:18535244; NAS PMID:18535244; IPI with poz1 PMID:29149597; IEA
- ccq1 (shelterin complex HEAT repeat subunit Ccq1): part of, IDA PMID:18535244; NAS PMID:18535244
- rap1 (telomere-binding protein Rap1): part of, NAS PMID:18535244; IPI with tpz1 PMID:29149597; IBA
- poz1 (protein Poz1): part of, IDA PMID:18535244; NAS PMID:18535244; IPI with tpz1 PMID:29149597
- pot1 (shelterin complex subunit Pot1): part of, IC PMID:15637058; NAS PMID:18535244
